Organism: Homo sapiens
Source: DisGeNET, all sources
Class: Disease or Syndrome

Score 0.3 or more (1):
- ASPA (aspartoacylase)

Score 0.1 to 0.3 (2):
- SOD2 (superoxide dismutase 2)
- SPATA22 (spermatogenesis associated 22)

Score below 0.1, mostly text-mined (9):
- GBA1 (glucosylceramidase beta 1)
- ITGA2B (integrin subunit alpha 2b)
- NOS1 (nitric oxide synthase 1)
- NOS2 (nitric oxide synthase 2)
- SERPINA1 (serpin family A member 1)
- PLP1 (proteolipid protein 1)
- GJC2 (gap junction protein gamma 2)
- ASPNAT (aspartate N-acetyltransferase)
- LINC01672 (long independently transcribed non-coding RNA 1672)

Disease: Canavan Disease
UMLS: C0206307
